Familial Acne Inversa 1
Rattus norvegicus, Rat Genome Database disease ontology annotations

Identifier: DOID:9003136
Synonyms: ACNINV1; NCSTN-related condition
Parent terms: is a Familial Hidradenitis Suppurativa
Evidence codes: ISO sequence orthology

Genes annotated directly (1):
- Ncstn (nicastrin): ISO from OMIM; ISO from ClinVar PMID:17576681
